# RH-18

Organism: Homo sapiens
Source: Harmonizome dataset COSMIC Cell Line Gene Mutation Profiles
Set type: cell line
Association: gene-cell line associations by mutation of gene in cell line
Measurement: gene mutation by data aggregation

Human rhabdomyosarcoma cell line. (BRENDA Tissue and Enzyme Source Ontology, BTO_0005380)

Genes (428):
AACS, ABCA13, ABCC10, ABCC11, ABCD2, ACAD10, ACSM2A, ADAMTS1, ADAMTSL3, ADCY8, ADGRE2, ADGRF5, ADRA2B, AGBL3, AHNAK, AHNAK2, AKAP12, ALDH3B2, ALG1, ANKLE2, ANKMY1, ANKRD11, ANKRD17, ANKRD20A4P, ANKRD24,
ANKRD30BL, ANKRD36C, ANKRD54, ANO2, ANO4, APBA2, APOBEC2, ARAP3, ARMC2, ARPC5L, ASAH1, ASTE1, ATF2, ATP13A1, ATXN3, B3GALT4, BAG5, BAHCC1, BCL9L, BCR, BNC1, BRINP3, C5, CACNA1C, CAPN8,
CAPS2, CASP10, CBR1, CBX2, CCDC88A, CCL8, CD276, CDC20, CDC27, CDH20, CDH24, CEP89, CES1, CFAP97, CGB1, CHD2, CLCC1, CLDN9, CLEC16A, CLPB, CMTR2, CNPPD1, CNTRL, COL20A1, COL6A2,
COL6A3, COMP, CPT2, CRIPAK, CRYBG3, CSMD2, CSNK1E, CTTNBP2, CUL3, CUX1, CYP2C8, DCAF12L1, DCC, DCTN1, DDX12P, DDX54, DGKI, DHX34, DISC1, DISP2, DNAH17, DNAH9, DOCK9, DPEP3, DPM1,
DRC11, DST, DTX2, DUSP16, DUSP4, DVL1, DYNC1I1, EBF2, EDNRB, EEF1DP1, EHD4, EIF5, ENTREP2, EPHA2, ERGIC3, ESX1, FAM135B, FAM47A, FAM90A20, FAT2, FAT3, FBXW10, FEM1C, FERMT1, FGF13,
FHIP1B, FILIP1L, FKBP11, FLG, FLT4, FMN1, FMN2, FN1, FREM1, FREM2, FRG1, FRS3, GAB4, GALNT2, GATAD2A, GCC2, GEN1, GFPT1, GLIS3, GLUL, GPR37, GPRC6A, GRB14, GSDMA, H2BC6,
HAUS6, HCLS1, HCN3, HCN4, HDC, HECW1, HELZ2, HGF, HMCN1, HMX3, HOXD4, HSPA8, HSPB6, HTR3B, HYDIN, IGSF3, INSYN2B, IQCN, ITPR3, JAM3, JPH2, KALRN, KCTD12, KIAA1671, KIF23,
KIN, KIR2DL4, KLHL25, KLHL26, KMT2A, KMT2C, KRT75, KRTAP1-4, LAMA1, LGALS9C, LIG3, LILRA4, LIMK1, LINGO3, LLGL1, LOH12CR2, LPA, LPCAT3, LRP1, LRP10, LRP4, LRRC37A, LRRC37A3, LRRC49, LRRC4C,
LRRC55, LRRC7, LYVE1, MACF1, MAML3, MANEAL, MAP2K3, MAP6, MAST1, MBOAT7, MED15, MEFV, MEGF11, METTL1, MICAL2, MIER1, MORC1, MPRIP, MT1H, MTRF1L, MUC16, MUC17, MUC21, MUC3A, MUC3B,
MUC4, MUC6, MUCL3, MYH6, MYL5, MYO18B, MYORG, MYT1L, N4BP2L1, NBPF10, NCAN, NEB, NFKB2, NFX1, NLRC3, NOTCH4, NOTUM, NRAP, NRXN2, NUP214, NWD1, NXPE2, NYNRIN, OBI1, OGDHL,
OLAH, OPN3, OR1K1, OR2F2, OSTN, OTOP1, OTUD4, OTUD4P1, PABPC4, PAM, PAQR5, PARD3, PATL1, PAX4, PCDHB16, PCDHB4, PCDHGA8, PCGF3, PCMTD1, PDE4DIP, PDZD2, PDZRN4, PGR, PKD1, PLCXD2,
PLEC, PLEKHG1, PLIN1, PLK2, POLD3, POM121L3P, POM121L4P, POMT2, POTEI, PPA2, PPL, PPP1R9A, PPP2R2B, PRAMEF17, PRB2, PRPSAP2, PRR14L, PRUNE2, PSD, PSMA1, PSMC4, PTCD3, PTCH1, PUS7L, RAB11FIP1,
RALGAPA2, RAP1GAP, RASA4, RASSF2, RBFOX1, RBM12B, RBM26, RBSN, RGMA, RGS3, RHPN2, RNF213, RP1L1, RUFY3, SAMD3, SATL1, SCN7A, SEMA6D, SENP1, SETD2, SETD5, SEZ6L, SFTPD, SHISA6, SIPA1L2,
SLC13A2, SLC13A5, SLC18A2, SLC25A47, SLC28A2, SLC34A3, SLC39A14, SLC45A4, SLC7A13, SLC7A9, SLC8A1, SMAD9, SMCHD1, SMCP, SMCR8, SNTG1, SORCS1, SOX4, SP140L, SPAG1, SPEF2, SPOCK3, SPRR1A, SPTBN2, SRPX,
STIM1, STK32B, STOX1, SUCLA2, SULT1A2, SYNM, SYNRG, TAGAP, TANC2, TBC1D2, TBC1D30, TBCEL, TFDP1, THSD7A, THUMPD3, TIMELESS, TLCD3B, TLN2, TMC6, TMEM67, TNK2, TNS4, TPO, TRIM13, TRPC4,
TRPM2, TRPV1, TSPAN15, TSPAN2, TSPYL6, TTC31, TTN, TUFT1, TWF1, TYROBP, UBASH3A, UBR4, UPF1, USP36, USP45, USP50, VAMP5, VCF2, VPS13B, VPS13D, VPS16, VRK1, VWA3A, WDFY3, WDFY4,
WDR24, XAGE3, XPO6, XRN1, YEATS2, ZBP1, ZBTB46, ZC3H13, ZFHX4, ZNF257, ZNF302, ZNF385A, ZNF394, ZNF497, ZNF528, ZNF530, ZNF541, ZNF552, ZNF618, ZNF641, ZNF653, ZNF714, ZNF77, ZNF827, ZNF844,
ZNF99, ZPBP, ZSCAN5DP
